# hepatocellular carcinoma (part 2 of 4)

Organism: Homo sapiens
Source: Rat Genome Database disease ontology annotations
Evidence codes: EXP inferred from experiment; HDA high-throughput direct assay; HEP high-throughput expression pattern; IAGP association of genotype and phenotype; IDA direct assay; IEA electronic annotation; IEP expression pattern; IGI genetic interaction; IMP mutant phenotype; ISO sequence orthology; ISS sequence or structural similarity; TAS traceable author statement

A liver carcinoma that has material basis in undifferentiated hepatocytes and located in the liver.

Genes annotated directly, continued:
- FAT1: IAGP from ClinVar; IAGP from ClinVar PMID:25741868 | disease progression, HEP PMID:24590895
- FAT2: IAGP from ClinVar PMID:28492532
- FATE1: EXP from CTD PMID:15580283
- FBLN1: IAGP from ClinVar PMID:25741868
- FBP1: EXP from CTD PMID:22039417
- FBXL18: EXP from CTD PMID:28284560
- FBXO11: IAGP from ClinVar | exacerbates, HEP PMID:29603830; IEP PMID:29518611
- FCN2: EXP from CTD PMID:28284560
- FCN3: EXP from CTD PMID:28284560; IAGP from ClinVar
- FDFT1: EXP from CTD PMID:21147110
- FDPS: IAGP from ClinVar PMID:25741868
- FES: exacerbates, IDA PMID:31038805
- FGF19: EXP from CTD PMID:25822088
- FGF3: EXP from CTD PMID:25822088
- FGF4: EXP from CTD PMID:25822088
- FGFR1: EXP from CTD PMID:36029209; IAGP from ClinVar; IDA PMID:16452204; 1 more | treatment, IMP PMID:21573021
- FGFR2 (fibroblast growth factor receptor 2): severity, IAGP PMID:30952770
- FGFR4: treatment, IEP PMID:32677805
- FIG4: IAGP from ClinVar PMID:28492532
- FLNB: IAGP from ClinVar; IAGP from ClinVar PMID:25741868
- FLT3: ameliorates, IMP PMID:27511526
- FLT4: IAGP from ClinVar; IAGP from ClinVar PMID:25741868
- FLVCR1: EXP from CTD PMID:28284560; IAGP from ClinVar
- FN1: IAGP from ClinVar; IAGP from ClinVar PMID:25741868
- FOS (Fos proto-oncogene, AP-1 transcription factor subunit): EXP from CTD PMID:28284560
- FOSB: EXP from CTD PMID:28284560
- FOSL2: IAGP from ClinVar; IEP PMID:30086463
- FOXA1: disease progression, IEP PMID:25965836 | sexual dimorphism, HEP PMID:29208003 | susceptibility, IAGP PMID:31400761
- FOXM1: EXP from CTD PMID:15082532; ISS from MouseDO
- FOXO1: IAGP from ClinVar; IEP PMID:28972178
- FOXP1 (forkhead box P1): IAGP from ClinVar | treatment, ISO PMID:25156538
- FOXP3: IEP PMID:21086571
- FOXP4-AS1: EXP from CTD PMID:34545456
- FRAS1: IAGP from ClinVar; IAGP from ClinVar PMID:25741868
- FST: EXP from CTD PMID:12203361
- FTH1: ISO PMID:9054589
- FUBP1: IEP PMID:25995247 | ameliorates, IMP PMID:19637194 | exacerbates, IEP PMID:31587040
- FYB1 (FYN binding protein 1): IAGP from ClinVar; IAGP from ClinVar PMID:25741868
- G6PC1 (glucose-6-phosphatase catalytic subunit 1): treatment, IMP PMID:28096054
- G6PD: ISO PMID:25473368 | disease progression, IEP PMID:35693827
- GABRD: EXP from CTD PMID:28284560
- GAPDH: EXP from CTD PMID:16767786
- GBA3: EXP from CTD PMID:28284560
- GBF1: IAGP from ClinVar; IAGP from ClinVar PMID:25741868
- GC: IAGP from ClinVar; ISO PMID:21683810 | susceptibility, IAGP PMID:25541958
- GCKR: IAGP from ClinVar; IAGP from ClinVar PMID:28492532
- GDF15: EXP from CTD PMID:20512989; IAGP from ClinVar
- GDF2: EXP from CTD PMID:23936038
- GFM2: IAGP from ClinVar; IAGP from ClinVar PMID:28492532
- GGCX: IAGP from ClinVar PMID:16199547
- GGT1 (gamma-glutamyltransferase 1): IAGP from ClinVar; IEP PMID:10572675 | disease progression, IEP PMID:11940314; IEP PMID:27793641
- GHR: EXP from CTD PMID:28284560; IAGP from ClinVar
- GIGYF2: IAGP from ClinVar; IAGP from ClinVar PMID:25741868
- GINS1: EXP from CTD PMID:28284560
- GJB1: EXP from CTD PMID:17978847
- GJB2: IAGP from ClinVar PMID:12792423; ISO PMID:17295234
- GLDC (glycine decarboxylase): IAGP from ClinVar; IAGP from ClinVar PMID:12126939; IAGP from ClinVar PMID:25741868
- GLI1 (GLI family zinc finger 1): EXP from CTD PMID:26189965; IAGP from ClinVar
- GLIS2 (GLIS family zinc finger 2): IAGP from ClinVar PMID:25741868
- GLUL: EXP from CTD PMID:19363144
- GMNN: EXP from CTD PMID:28284560
- GMPS: IAGP from ClinVar; ISO PMID:6861338
- GNA11: IAGP from ClinVar PMID:25741868
- GNAO1: EXP from CTD PMID:28284560
- GNAZ (G protein subunit alpha z): EXP from CTD PMID:28284560
- GNMT: EXP from CTD PMID:19146867; ISS from MouseDO
- GOLM1: IAGP from ClinVar; IEP PMID:21140449 | severity, IEP PMID:21443671
- GPC1: disease progression, IEP PMID:35693827
- GPC3: EXP from CTD PMID:16698587; IEP PMID:25449037; IEP PMID:28801286 | disease progression, IEP PMID:21438004; IEP PMID:22883669 | exacerbates, HEP PMID:27286460 | severity, IEP PMID:19496787; IEP PMID:23558072 | treatment, ISO PMID:25449037
- GPM6A: EXP from CTD PMID:28284560
- GPR158: EXP from CTD PMID:28284560; IAGP from ClinVar
- GPT2: IAGP from ClinVar PMID:25741868
- GPX1: IGI PMID:16510607 | severity, IAGP PMID:26990426 | susceptibility, IGI PMID:19929244
- GPX3: disease progression, IDA PMID:25445749; IEP PMID:27570561 | severity, IEP PMID:25333265
- GRB7: exacerbates, IEP PMID:17634422
- GRHL2: IAGP from ClinVar PMID:24033266
- GRIN2A: IAGP from ClinVar; IAGP from ClinVar PMID:28492532
- GRM7: IAGP from ClinVar PMID:25741868
- GSDME: IAGP from ClinVar PMID:25741868
- GSTM1: EXP from CTD PMID:7892276; IAGP from ClinVar; IAGP PMID:20683151 | susceptibility, IAGP PMID:11859714
- GSTP1: EXP from CTD PMID:9029167; IEP PMID:22536438
- GSTT1: IAGP PMID:20683151 | susceptibility, IAGP PMID:23053942
- GTSE1: EXP from CTD PMID:28284560
- GYS2: EXP from CTD PMID:28284560
- H19: ISO PMID:17393425
- HACE1 (HECT domain and ankyrin repeat containing E3 ubiquitin protein ligase 1): IAGP from ClinVar PMID:25741868
- HAL (histidine ammonia-lyase): IAGP from ClinVar PMID:28492532
- HAMP: EXP from CTD PMID:28284560; IAGP from ClinVar; IDA PMID:29235098; 1 more
- HAO2: EXP from CTD PMID:28284560; IAGP from ClinVar
- HARS1: IAGP from ClinVar; IAGP from ClinVar PMID:28492532
- HAVCR1: IAGP from ClinVar | disease progression, IEP PMID:35693827
- HAVCR2: disease progression, IAGP PMID:27034168
- HDAC2: IAGP from ClinVar | disease progression, IEP PMID:24448241
- HDAC4: IAGP from ClinVar; IEP PMID:21837748
- HERC1: IAGP from ClinVar; IAGP from ClinVar PMID:25741868; IAGP from ClinVar PMID:28492532
- HERC5: EXP from CTD PMID:28919514
- HEY1: IAGP from ClinVar PMID:25741868
- HFE: IAGP from ClinVar; IAGP from ClinVar PMID:11875012; IAGP PMID:20019189 | disease progression, IEP PMID:29642405
- HGF: EXP from CTD PMID:11896611; IAGP from ClinVar
- HGFAC: EXP from CTD PMID:19363144; IAGP from ClinVar
- HHIP: EXP from CTD PMID:18559595
- HIBCH: IAGP from ClinVar PMID:25741868
- HIF1A: disease progression, IEP PMID:26078356; IEP PMID:31321740 | treatment, ISO PMID:19335982
- HILPDA: IMP PMID:31142329 | disease progression, IEP PMID:31142329; IEP PMID:35693827
- HIRA: IAGP from ClinVar PMID:28492532
- HJURP: EXP from CTD PMID:28284560
- HLA-DPA1: IAGP from ClinVar; IDA PMID:20165882
- HLA-DQA1: IAGP from ClinVar | susceptibility, IAGP PMID:24204805; IAGP PMID:30160782
- HLA-DQB1: IAGP from ClinVar; IAGP PMID:28921602 | treatment, IAGP PMID:27288300
- HMGB2: EXP from CTD PMID:20851854
- HMGCR: EXP from CTD PMID:21147110
- HMGCS2: IAGP from ClinVar PMID:25741868 | disease progression, IEP PMID:28867541
- HMMR: EXP from CTD PMID:28284560; IAGP from ClinVar
- HMMR-AS1: EXP from CTD PMID:35179300
- HNF1A: IAGP from ClinVar; IAGP from ClinVar PMID:10102714 | treatment, IMP PMID:29466992
- HNF4A: IAGP from ClinVar; IEP PMID:20876809; ISO PMID:20876809
- HNRNPA1: IEP PMID:23633480
- HNRNPA2B1: IAGP from ClinVar; IEP PMID:20604928; ISO PMID:23633480
- HNRNPAB: severity, IEP PMID:24638979; IMP PMID:24638979
- HNRNPD: IEP PMID:20102719; ISO PMID:22318685
- HNRNPH1 (heterogeneous nuclear ribonucleoprotein H1): IEP PMID:23633480
- HNRNPL: IAGP from ClinVar; IDA PMID:24125732
- HOTAIR: EXP from CTD PMID:21327457
- HOXA10: EXP from CTD PMID:28284560
- HOXA13: EXP from CTD PMID:28284560
- HOXD9: EXP from CTD PMID:28284560
- HP: IAGP from ClinVar; IEP PMID:24259486; IEP PMID:31041878
- HPD: IAGP from ClinVar; IAGP from ClinVar PMID:25741868
- HPRT1: ISO PMID:6327016
- HPS1: IAGP from ClinVar PMID:25741868
- HRAS (HRas proto-oncogene, GTPase): EXP from CTD PMID:20118494; IAGP from ClinVar PMID:11150980; IAGP from ClinVar PMID:12835555; 3 more | treatment, IMP PMID:10791191
- HSD3B2 (hydroxy-delta-5-steroid dehydrogenase, 3 beta- and steroid delta-isomerase 2): EXP from CTD PMID:19363144
- HSPA5: EXP from CTD PMID:21472284; IAGP from ClinVar
- HSPA9: EXP from CTD PMID:21472284; IAGP from ClinVar
- HSPB1: EXP from CTD PMID:21472284
- HTATIP2: EXP from CTD PMID:16799960
- HTRA1: disease progression, IEP PMID:26403966 | exacerbates, IEP PMID:20943460
- ICAM1: severity, IEP PMID:26109813
- IDH1: EXP from CTD PMID:21472284; IAGP from ClinVar
- IDH2: disease progression, IEP PMID:24716838
- IER2 (immediate early response 2): IEP PMID:32009420; IMP PMID:32009420
- IFNA1: EXP from CTD PMID:17088986 | susceptibility, IAGP PMID:29080269
- IFNA2: susceptibility, IAGP PMID:29080269
- IFNG: ISO PMID:26569409
- IFNL1: ameliorates, IMP PMID:24769671
- IFT122: IAGP from ClinVar; IAGP from ClinVar PMID:25741868
- IFT172: IAGP from ClinVar PMID:28492532
- IFT81: IAGP from ClinVar; IAGP from ClinVar PMID:25741868
- IGBP1: EXP from CTD PMID:21339737
- IGF1 (insulin like growth factor 1): EXP from CTD PMID:28284560
- IGF1R: EXP from CTD PMID:17441810 | susceptibility, IAGP PMID:24758241
- IGF2 (insulin like growth factor 2): EXP from CTD PMID:12532445; ISO PMID:17554210 | susceptibility, IAGP PMID:16750516
- IGF2BP1 (insulin like growth factor 2 mRNA binding protein 1): EXP from CTD PMID:28284560
- IGF2BP3: EXP from CTD PMID:28284560
- IGF2R: EXP from CTD PMID:15057872; IAGP from ClinVar; IAGP from OMIM; 5 more | disease progression, IAGP PMID:18322954 | treatment, IEP PMID:30720132
- IGFALS: EXP from CTD PMID:28284560
- IKBKG: IEP PMID:22176836; IEP PMID:25173965; ISO PMID:17292824; 1 more | treatment, ISO PMID:22922425; ISO PMID:24971483
- IKZF1: ameliorates, IEP PMID:25301737
- IL10: IAGP PMID:26890368 | treatment, ISO PMID:23822114
- IL12A: susceptibility, IAGP PMID:20521253; IAGP PMID:26631030; IAGP PMID:27819525
- IL15RA: disease progression, IEP PMID:35693827
- IL18: disease progression, IAGP PMID:27470888; IEP PMID:26893476 | severity, IAGP PMID:29341496 | susceptibility, IAGP PMID:27429592
- IL18R1: IEP PMID:26893476; ISO PMID:26893476
- IL1B: susceptibility, IAGP PMID:21653279
- IL1RAP: EXP from CTD PMID:28284560
- IL1RN (interleukin 1 receptor antagonist): EXP from CTD PMID:28284560
- IL2: treatment, IDA PMID:10933975; IDA PMID:9449371
- IL21 (interleukin 21): IAGP PMID:25892873
- IL32: IAGP from ClinVar; IEP PMID:17696935
- IL6: EXP from CTD PMID:17615358; IAGP from ClinVar | disease progression, ISO PMID:26569409 | treatment, IAGP PMID:27368337; ISO PMID:29486150
- IL6ST: IAGP from ClinVar; ISO PMID:15780071
- ING3: IAGP from ClinVar | treatment, ISO PMID:25156538
- INMT: EXP from CTD PMID:28284560
- INPP4B: EXP from CTD PMID:29415082; IAGP from ClinVar
- INS: HEP PMID:33132693
- INS-IGF2: EXP from CTD PMID:28284560
- INSR: IAGP from ClinVar; IEP PMID:23633480; ISO PMID:29610518
- IQGAP1: EXP from CTD PMID:20977743
- IQGAP2: EXP from CTD PMID:20977743; IAGP from ClinVar; ISS from MouseDO
- IQGAP3: EXP from CTD PMID:28284560; IAGP from ClinVar
- IRAK2: IAGP from ClinVar; IAGP from ClinVar PMID:25741868
- IRF2: EXP from CTD PMID:22561517
- IRS1: EXP from CTD PMID:1311924
- IRS2: EXP from CTD PMID:16127164
- ISG15: EXP from CTD PMID:28919514
- ITGA4: IAGP from ClinVar; IAGP from ClinVar PMID:25741868
- ITGA7: IAGP from ClinVar; IAGP from ClinVar PMID:28492532
- ITIH3: EXP from CTD PMID:19363144
- ITIH4: IAGP from ClinVar | disease progression, IEP PMID:24836184
- ITPR1: IAGP from ClinVar; IAGP from ClinVar PMID:25741868
- IVD: IAGP from ClinVar PMID:28492532
- JAG1: IAGP from ClinVar; IEP PMID:30660174
- JAK1: IAGP from ClinVar; IAGP PMID:23788652
- JAK2: ISO PMID:22821478; ISO PMID:31393852 | ameliorates, ISO PMID:28100771 | exacerbates, IEP PMID:22392353 | severity, IEP PMID:25420511 | treatment, ISO PMID:29486150
- JDP2: EXP from CTD PMID:20214788
- JPH2: IAGP from ClinVar PMID:25741868
- JUN (Jun proto-oncogene, AP-1 transcription factor subunit): EXP from CTD PMID:20214788
- JUND: IEP PMID:15927205
- KANK1: IAGP from ClinVar; IAGP from ClinVar PMID:25741868
- KAT2B: IAGP from ClinVar; IAGP from ClinVar PMID:25741868 | severity, IEP PMID:23643089
- KBTBD11: EXP from CTD PMID:28284560
- KCNH1: IAGP from ClinVar; IEP PMID:17022810
- KCNN2: EXP from CTD PMID:28284560
- KDM1A: IAGP from ClinVar | severity, IEP PMID:23236241
- KDM3A: IAGP from ClinVar; IEP PMID:21607773
- KDM3B: IAGP from ClinVar; IAGP from ClinVar PMID:25741868
- KDM5B: IAGP from ClinVar; IAGP from ClinVar PMID:25741868
- KDM5C: exacerbates, IEP PMID:26503415
- KDM6A (lysine demethylase 6A): IAGP from ClinVar | ameliorates, IMP PMID:32765772
- KDM8: EXP from CTD PMID:28284560
- KDR: IAGP from ClinVar; IAGP PMID:24445728 | disease progression, IEP PMID:19177438; IEP PMID:25333267 | treatment, IAGP PMID:25182707; IEP PMID:23660204
- KIF11: EXP from CTD PMID:28284560; IAGP from ClinVar
- KIF14 (kinesin family member 14): EXP from CTD PMID:28284560; IAGP from ClinVar
- KIF15: EXP from CTD PMID:28284560
- KIF18A: EXP from CTD PMID:28284560
- KIF18B: EXP from CTD PMID:28284560; IAGP from ClinVar
- KIF1B: IAGP from ClinVar PMID:25741868 | severity, IEP PMID:26217094 | susceptibility, IAGP PMID:27122668
- KIF20A: EXP from CTD PMID:28284560
- KIF21A: IAGP from ClinVar PMID:25741868
- KIF23: EXP from CTD PMID:28284560; IAGP from ClinVar
- KIF2C: EXP from CTD PMID:28284560; IAGP from ClinVar
- KIF4A: EXP from CTD PMID:28284560; IAGP from ClinVar
- KIFC1: EXP from CTD PMID:28284560
- KIR3DS1: susceptibility, IAGP PMID:25700262
- KLF4 (KLF transcription factor 4): IAGP from ClinVar | disease progression, IEP PMID:22677193 | treatment, IDA PMID:22677193
- KLKB1: IAGP from ClinVar PMID:25741868
- KLRF1: disease progression, IEP PMID:35693827
- KMT2A: EXP from CTD PMID:22634756
- KMT2B: EXP from CTD PMID:22634754; IAGP from ClinVar; IAGP PMID:18320596
- KMT2C: EXP from CTD PMID:22634756; IAGP from ClinVar
- KRAS (KRas proto-oncogene, GTPase): EXP from CTD PMID:11286481; IEP PMID:29275358 | induces, ISO PMID:8446626
- LAMA1: IAGP from ClinVar PMID:25741868
- LAMA3: IAGP from ClinVar; IAGP from ClinVar PMID:25741868
- LAMA5: IAGP from ClinVar PMID:25741868
- LAMB2: IAGP from ClinVar; IAGP from ClinVar PMID:20556798; IAGP from ClinVar PMID:25741868
- LAMC1: IAGP from ClinVar; IAGP from ClinVar PMID:25741868
- LAT: IAGP from ClinVar; IAGP from ClinVar PMID:25741868
- LCAT: EXP from CTD PMID:28284560
- LECT2: IEP PMID:24892551; ISO PMID:24892551 | ameliorates, IMP PMID:21394108
- LEP: severity, IEP PMID:18573568 | susceptibility, IAGP PMID:28452232
- LEPR (leptin receptor): IAGP from ClinVar | susceptibility, IAGP PMID:23090836
- LETM1: EXP from CTD PMID:23392203
- LIFR: EXP from CTD PMID:28284560; IAGP from ClinVar
- LIG1: IAGP from ClinVar PMID:24033266
- LILRB5 (leukocyte immunoglobulin like receptor B5): EXP from CTD PMID:28284560; IAGP from ClinVar
- LINC00221: EXP from CTD PMID:28284560
- LIPC: IAGP from ClinVar PMID:25741868
- LMF1: IAGP from ClinVar PMID:25741868
- LOC126806658: IAGP from ClinVar PMID:10192393
- LOC126806659: IAGP from ClinVar PMID:23033978
- LOXL3: EXP from CTD PMID:35841383
- LPA: EXP from CTD PMID:28284560; IAGP from ClinVar
- LPAR1: IAGP from ClinVar; ISO PMID:19000703
- LRAT (lecithin retinol acyltransferase): EXP from CTD PMID:28284560
- LRBA: IAGP from ClinVar; IAGP from ClinVar PMID:25741868
- LRP10: IAGP from ClinVar PMID:25741868
- LRP1B: IAGP from ClinVar | exacerbates, IAGP PMID:33391418; IEP PMID:33324588
- LRP4: IAGP from ClinVar; IAGP from ClinVar PMID:25741868
- LRP5: IAGP from ClinVar PMID:15024691
- LRRC1: EXP from CTD PMID:28284560
- LRRC56: IAGP from ClinVar PMID:16170316
- LRRC59: EXP from CTD PMID:30705370
- LSS: IAGP from ClinVar PMID:17576681; IAGP from ClinVar PMID:25741868
- LYST: IAGP from ClinVar; IAGP from ClinVar PMID:25741868
- LYVE1: EXP from CTD PMID:28284560
- LZTR1: IAGP PMID:28622513
- MAD2L1: EXP from CTD PMID:28284560; IAGP from ClinVar
- MAGEA1: EXP from CTD PMID:28284560
- MAGEA3: EXP from CTD PMID:28284560
- MAGEA6: EXP from CTD PMID:28284560
- MAGEC2: EXP from CTD PMID:28284560
- MAGT1: IAGP from ClinVar; IAGP from ClinVar PMID:25741868
- MALAT1: EXP from CTD PMID:26735578
- MANBA: IAGP from ClinVar PMID:28492532
- MAP2K2: IAGP from ClinVar; ISO PMID:9397988 | exacerbates, IEP PMID:33553243
- MAP2K4: IEP PMID:32850377
- MAP3K1: exacerbates, IEP PMID:31310010
- MAP3K6: IAGP from ClinVar PMID:25741868
- MAP3K7: IAGP from ClinVar; IAGP from ClinVar PMID:28492532
- MAP3K8: ameliorates, ISO PMID:26560698
- MAP4K4 (mitogen-activated protein kinase kinase kinase kinase 4): ameliorates, IMP PMID:21196414 | severity, IMP PMID:27010469 | treatment, IDA PMID:31922225
- MAPK1: IEP PMID:27468214
- MAPK14 (mitogen-activated protein kinase 14): exacerbates, ISO PMID:23271722 | treatment, ISO PMID:25216638
- MAPK8: IAGP from ClinVar | ameliorates, IEP PMID:33875785
- MAPT: EXP from CTD PMID:28284560
- MARCO: EXP from CTD PMID:28284560
- MARS1: IAGP from ClinVar; IAGP from ClinVar PMID:25741868
- MAT1A: EXP from CTD PMID:12060674
- MBL2: IEP PMID:27557564 | severity, IAGP PMID:21733090 | susceptibility, IAGP PMID:25787238; IAGP PMID:26857650; IAGP PMID:27298104
- MBTPS1: EXP from CTD PMID:14563831; IAGP from ClinVar
- MBTPS2: EXP from CTD PMID:14563831
- MCM10: EXP from CTD PMID:28284560; IAGP from ClinVar
- MCM2: EXP from CTD PMID:28284560
- MCM7: IAGP from ClinVar; IEP PMID:27298561
- MDM2: susceptibility, IAGP PMID:20019189
- ME1: EXP from CTD PMID:21147110
- MECP2: EXP from CTD PMID:26189965
- MED1: EXP from CTD PMID:20007298
- MED23 (mediator complex subunit 23): IAGP from ClinVar; IAGP from ClinVar PMID:25741868
- MELK (maternal embryonic leucine zipper kinase): EXP from CTD PMID:28284560
- MET: EXP from CTD PMID:32045588; IAGP from ClinVar PMID:10327054; IAGP from ClinVar PMID:14559814; 6 more | severity, IEP PMID:29303510 | susceptibility, IAGP from OMIM
- MFN2: IAGP from ClinVar PMID:16043786; IAGP from ClinVar PMID:25741868
- MFSD2A: EXP from CTD PMID:28284560
- MICA: EXP from CTD PMID:21499248
- MIR106B: IEP PMID:25894380; IEP PMID:28958640 | disease progression, IEP PMID:27298561; IEP PMID:28611524 | severity, IEP PMID:31406464
- MIR107: IEP PMID:26191213; IEP PMID:27773820 | onset, IEP PMID:28079796 | treatment, IEP PMID:30738047
- MIR122: IEP PMID:27528885; IMP PMID:25269820 | severity, IEP PMID:19584283; IEP PMID:25422324
- MIR125A: IEP PMID:30257386 | severity, IEP PMID:29951066 | treatment, ISO PMID:30257386
- MIR127: IEP PMID:24854842
- MIR130B: severity, IEP PMID:25387077
- MIR133A1: IMP PMID:30086463 | disease progression, IEP PMID:30086463
- MIR133B: severity, IEP PMID:30391496
- MIR136: exacerbates, IEP PMID:28849100
- MIR139: IEP PMID:30710422
- MIR145: severity, IEP PMID:30572504
- MIR146A: sexual dimorphism, IAGP PMID:18711148 | susceptibility, IAGP PMID:24615520; IAGP PMID:24816919
- MIR152: IEP PMID:26531720 | disease progression, IEP PMID:30967300
- MIR154: IEP PMID:33195697
- MIR155: IAGP PMID:27531892; IEP PMID:28074870; IEP PMID:29528577; 2 more | disease progression, IEP PMID:27035278
- MIR181C: IEP PMID:31114379
- MIR18A: IEP PMID:19027010; IEP PMID:24975878; IEP PMID:29455432 | severity, IEP PMID:30191950; IEP PMID:30519035
- MIR18B: severity, IEP PMID:23496901
- MIR193A: IDA PMID:28036298; IEP PMID:30710422 | disease progression, IEP PMID:26263159 | exacerbates, IEP PMID:32960907
- MIR196A2: susceptibility, IAGP PMID:21692953; IAGP PMID:24248733
- MIR199B: disease progression, IEP PMID:30536310
- MIR200B: IDA PMID:28383782; IEP PMID:26919246; IMP PMID:26919246 | disease progression, IEP PMID:28383782 | treatment, IDA PMID:26919246; IMP PMID:28383782
- MIR20A: IEP PMID:30623908
- MIR21 (microRNA 21): IEP PMID:20447717 | severity, IEP PMID:24963487 | treatment, IEP PMID:21749846
- MIR212: ameliorates, IDA PMID:25965836 | disease progression, IEP PMID:25965836
- MIR22: IEP PMID:21750200 | disease progression, IEP PMID:27811373 | severity, IEP PMID:23766411
- MIR221: disease progression, IEP PMID:25817558 | treatment, IEP PMID:28096271; IMP PMID:22009537; ISO PMID:28096271; 1 more
- MIR222: disease progression, IEP PMID:24124720 | severity, IEP PMID:20103675
- MIR223: IEP PMID:21229610; IEP PMID:24595450; IEP PMID:25391771; 1 more | disease progression, IEP PMID:28982915
- MIR224: IEP PMID:22459148; IEP PMID:23913306; IEP PMID:23922662 | severity, IEP PMID:24923856; IEP PMID:27462777
- MIR23A: IEP PMID:22318941
- MIR23B: IDA PMID:28036298
- MIR25: IEP PMID:21098710; IEP PMID:27298561 | severity, IEP PMID:24593846; IEP PMID:30191950
- MIR27A: severity, IMP PMID:29143999 | treatment, IMP PMID:30083261
- MIR29A: severity, IEP PMID:23285022
- MIR302D: ameliorates, IMP PMID:28352351
- MIR31: IEP PMID:28623129; ISO PMID:25797269 | severity, IEP PMID:25797269
- MIR340: IEP PMID:27998770
- MIR34A: IEP PMID:29328457 | treatment, IMP PMID:25217526
- MIR3663 (microRNA 3663): EXP from CTD PMID:33838155
- MIR411: disease progression, IEP PMID:30086881
- MIR432: IEP PMID:25797263; IEP PMID:33675609; IMP PMID:25797263 | disease progression, IEP PMID:30086881
- MIR455: EXP from CTD PMID:35286011
- MIR494: disease progression, IEP PMID:25820676
- MIR520B: EXP from CTD PMID:29191453
- MIR539: EXP from CTD PMID:27717846
- MIR615: EXP from CTD PMID:22819824
- MIR637: EXP from CTD PMID:36029209
- MIR769: EXP from CTD PMID:36029209
- MIR885: EXP from CTD PMID:27738331
- MIR93: IEP PMID:27298561 | severity, IEP PMID:28592130
- MIR940: IEP PMID:30710422
- MIR96: IEP PMID:28892647 | severity, IEP PMID:25813403
- MIRLET7C: IEP PMID:22289550
- MKI67: EXP from CTD PMID:28284560
- MLXIPL: EXP from CTD PMID:21147110
- MME: IAGP from ClinVar PMID:25741868; ISO PMID:8302012
- MMP14: EXP from CTD PMID:33010264
- MMP2: EXP from CTD PMID:20084675
- MMP9: EXP from CTD PMID:20084675; ISO PMID:21681821
- MOCS1: IAGP from ClinVar PMID:25741868
- MOGAT2: EXP from CTD PMID:28284560
- MORC2: IAGP from ClinVar; IAGP from ClinVar PMID:25741868
- MPL: ISO PMID:23157389
- MPO: EXP from CTD PMID:19731237 | disease progression, IAGP PMID:21907168 | susceptibility, IAGP PMID:19731237
- MPZL2: IAGP from ClinVar PMID:25741868
- MRE11: IAGP from ClinVar PMID:25741868
- MRO: EXP from CTD PMID:28284560
- MSH5: EXP from CTD PMID:28284560
- MT-CO1: ISO PMID:2548155
- MT-ND5: EXP from CTD PMID:2507335; ISO PMID:2507335
- MT1A: EXP from CTD PMID:17363595
- MT1E: EXP from CTD PMID:28284560
- MT1F: EXP from CTD PMID:28284560; IAGP from ClinVar
- MT2A: EXP from CTD PMID:17363595
- MTBP: EXP from CTD PMID:29765550
- MTDH: IAGP from ClinVar | treatment, IMP PMID:26351209
- MTHFD2: IAGP from ClinVar; ISO PMID:3878730
- MTHFR: disease progression, IAGP PMID:23996892 | onset, IAGP PMID:19035314 | susceptibility, IAGP PMID:17503006; IAGP PMID:17659576
- MTMR14: IAGP from ClinVar; IAGP from ClinVar PMID:17576681
- MTOR: EXP from CTD PMID:21147110; IAGP from ClinVar | severity, IEP PMID:25371154
- MTR: IAGP from ClinVar; IAGP from ClinVar PMID:25741868; IAGP from ClinVar PMID:28492532
- MTRR: susceptibility, IAGP PMID:19035314
- MUTYH: IAGP from ClinVar PMID:25741868
- MVK: EXP from CTD PMID:21147110
- MYBL2: EXP from CTD PMID:28284560
- MYBPC1 (myosin binding protein C1): IAGP from ClinVar PMID:25741868
- MYC: EXP from CTD PMID:12029619; ISO PMID:21644509; ISO PMID:22076107; 1 more | severity, IEP PMID:22434528 | treatment, ISO PMID:22129741
- MYD88: IEP PMID:26985932; IEP PMID:29022910 | ameliorates, ISO PMID:17615358 | exacerbates, IEP PMID:28370778; IMP PMID:24603331 | treatment, IEP PMID:32144747; ISO PMID:31068809; ISO PMID:31074165; 1 more
- MYH11: IAGP from ClinVar PMID:25741868
- MYH14: IAGP from ClinVar; IAGP from ClinVar PMID:24033266
- MYH3: IAGP from ClinVar; IAGP from ClinVar PMID:25741868
- MYH9: IAGP from ClinVar; IAGP from ClinVar PMID:25741868
- MYO15A: IAGP from ClinVar; IAGP from ClinVar PMID:25741868
- MYO5A: IAGP from ClinVar PMID:25741868
- MYOM1: IAGP from ClinVar; IAGP from ClinVar PMID:25741868
- NAT2: EXP from CTD PMID:28284560
- NBEA: IAGP from ClinVar; IAGP from ClinVar PMID:25741868
- NBN: IAGP from ClinVar; IAGP from ClinVar PMID:25741868
- NCAPG: EXP from CTD PMID:28284560; IAGP from ClinVar
- NCAPH: EXP from CTD PMID:28284560; IAGP from ClinVar
- NCF4: IAGP from ClinVar PMID:25741868
- NCOA2: IAGP from ClinVar; ISO PMID:28273073 | exacerbates, ISO PMID:22556267
- NDC80: EXP from CTD PMID:28284560
- NDUFS4: IAGP from ClinVar PMID:25741868
- NDUFV3: IAGP from ClinVar PMID:24033266
- NEB: IAGP from ClinVar PMID:25203624
- NEFH (neurofilament heavy chain): IAGP from ClinVar PMID:25741868
- NEIL3 (nei like DNA glycosylase 3): EXP from CTD PMID:28284560; IAGP from ClinVar | disease progression, IEP PMID:35693827
- NEK2 (NIMA related kinase 2): EXP from CTD PMID:28284560
- NF1 (neurofibromin 1): IAGP from ClinVar; IAGP from ClinVar PMID:10712197
- NF2: IAGP PMID:29130106; IEP PMID:27289045 | disease progression, IEP PMID:26443326
- NFE2L2: EXP from CTD PMID:22561517; IDA PMID:31546024
- NFKB1 (nuclear factor kappa B subunit 1): disease progression, IAGP PMID:19797428 | treatment, ISO PMID:25999787
- NFKBIA: EXP from CTD PMID:22022477 | disease progression, IAGP PMID:19797428 | susceptibility, IAGP PMID:25223483
- NKILA: EXP from CTD PMID:29481769
- NKX3-1 (NK3 homeobox 1): IEP PMID:28972178 | treatment, IMP PMID:28972178
- NLRC3: EXP from CTD PMID:30081150
- NLRC5: IAGP from ClinVar; IEP PMID:27338800
- NLRP1: IAGP from ClinVar; IAGP from ClinVar PMID:25741868
- NME1: EXP from CTD PMID:21472284
- NNMT: EXP from CTD PMID:28284560
- NOD2: IAGP from ClinVar PMID:11875755
- NOS2: treatment, ISO PMID:25999787
- NOTCH1: IAGP from ClinVar; IAGP from ClinVar PMID:15472075
- NOTCH3: EXP from CTD PMID:28284560
- NR0B2: EXP from CTD PMID:23811326
- NR1H2: EXP from CTD PMID:21147110; IAGP from ClinVar
- NR1H4: EXP from CTD PMID:23811326; IAGP from ClinVar; IEP PMID:23213087; 3 more

Identifier: DOID:684
Synonyms: adult liver cancer; adult liver cancers; HCC; hepatocellular cancer; hepatocellular cancers; hepatocellular carcinomas
Parent terms: is a adenocarcinoma; is a liver carcinoma
Child terms with annotated genes: childhood hepatocellular carcinoma (1); Ruijs-Aalfs syndrome (1); fibrolamellar carcinoma (4); hepatocellular clear cell carcinoma (5); aflatoxins-related hepatocellular carcinoma (2); Hepatoblastoma Caused By Somatic Mutation (2)
